retinitis pigmentosa 59
Drosophila melanogaster, Alliance of Genome Resources disease annotations

A retinitis pigmentosa that has material basis in mutation in the DHDDS gene on chromosome 1p36.11.

Identifier: DOID:0110352
Synonyms: retinitis pigmentosa type 59; RP59
Parent terms: is a autosomal recessive disease; is a retinitis pigmentosa
Evidence codes: IEA electronic annotation

Associated genes (1):
- Dhdds (Dehydrodolichyl diphosphate synthase subunit): implicated, CEA (P{KK102685}unspecified) PMID:34290587; CEA (P{GD1592}unspecified) PMID:34290587 | implicated via orthology, IEA based on DHDDS (Hsa), Dhdds (Mmu)
